Organism: Homo sapiens
Source: ChEA3 tissue library, endocrine glands
Content: genes co-expressed with the factor in samples of this tissue

Co-expressed genes (300):
ELMOD1, RPL7AP14, CEP44, RP5-1063M23.3, CTD-2206N4.4, RPL21P18, CAPN12, KARS1, TRAPPC4, LSM6, RP11-713H12.1, UGT1A4, TREX1, TBP, PIH1D2, CCDC15, SRPK3, SERPINB13, OR4L1, AC006499.6, CSMD1, THEMIS, CYP4F30P, RP11-577H5.5, KIRREL2,
MTND2P31, CDKL4, ZNF699, ASMT, KARS1P3, CASK, ATRIP, RP5-1121H13.1, RASGRP4, PPIL4, AC012454.4, CNOT11, MTCO1P11, RP11-452N17.1, CHAD, AP006285.1, AP006285.2, GP5, SLC6A14, PIP5KL1, C11orf98, CTB-50L17.14, MED14, ZNF362, CYC1,
NAT16, GTPBP8, AC009967.3, BNIPL, KRT26, RP11-343C2.9, RP4-775C13.1, ST20, TMC2, CEACAM5, KBTBD2, EEF1AKMT3, AKR1B10, NCDN, LRRC36, TP53AIP1, BRICD5, RPS6P20, SCN2B, HNRNPA1P3, PMP2, CTD-3088G3.8, AC005154.7, AC022210.2, VDAC2,
RP11-730A19.5, AC005251.3, HOATZ, VIPR2, ASAH2B, COMMD1, SMAD5, POMP, RP11-302B13.5, RND1, PDCD6IPP2, APBA3, NXNL2, UPK3BL1, PCDHGA6, WDR3, ST18, VNN2, TMEM117, TBR1, SKA1, AGBL3, P3H4, ACAA2, MLST8,
GART, TMEM78, RP11-613M5.2, BEST1, LRRC37A5P, ZNF558, ZNF561, COG8, SEC61G, WIZ, MS4A2, ABCC6, RRAS, MVB12A, CCDC171, TMEM91, GPR161, SNX15, PGA3, RPS3AP46, BPIFB1, TMEM105, AC016582.2, LRRN4CL, PSG5,
KLF2P4, CRABP2, ZNF835, FBXL8, DDX19A, A2ML1, RP11-407P2.1, RNF141, NEK10, SEZ6, MX2, ATRAID, NEXN, PRORSD1P, SLC35A5, ZNF85, IRAK4, ADRA1A, FCHO1, TMEM106A, TCAF2, ZNF286B, NIP7, DAND5, COX17,
CLCN2, CDH12, FGD5P1, NOP2, LPCAT3, TMEM143, CROCCP2, GTF2H2B, ANKDD1A, CEBPA, TTC7B, RPL21P13, TBX4, RHOXF2B, RP11-1348G14.1, AL645728.1, OLAH, SOX13, ARRB1, CNR2, PPP3CA, POMK, PNO1, EFNA1, CRYM,
PDILT, CCNI2, DGCR5, NIBAN3, ZNF568, ZNF549, C19orf25, CCDC170, ZNF90P3, GUSBP1, PSMF1, RIC8B, ODAD3, PNPLA1, MTFMT, NBR2, PLBD1, TMEM134, RP11-402K9.1, NIFK, MCPH1, KIF18A, AGBL5, DCUN1D2, RP11-291L19.1,
RP11-267J23.1, RPL21P7, CCDC51, C16orf54, GLB1L3, TCTN2, POLR2J3, TDRD12, SLC2A6, ANKRD44, LGALS3BP, SRC, RSRC1, MTND4LP30, CFAP68, PTPN2, KRT42P, SLC22A11, ZNF577, PEX2, THAP6, FRMPD3, SNRPB, ZNF716, POP4,
CDHR4, PEX26, CDIN1, EIF2S1, ALG9, WARS2, ZNF208, NOVA2, MGRN1, LDLRAD2, KBTBD12, FBXL18, WDR31, ADH7, ZNF528, AMN1, KCNJ6, HNRNPUL1, CEP20, ABHD18, GABRA3, EIF5AP2, KCNK6, TTC19, ETAA1,
MFN1, NDUFV3, RP11-2I17.1, B3GALT1, CXCR2, PAAF1, PDE3B, ZNF766, OST4, HSD17B1, FGD5, NFS1, RP11-325O24.5, RP11-179A10.2, PIP5K1B, LARP4, MTND6P3, RNFT2, GCAT, PAFAH1B2, CDH17, LAIR1, DHX30, LRTM1, GAN,
UBE2Q2P1, KIN, TMEM266, TIMM50, DGKH, DACT3, PCDHB1, ZNF70, TRPM4, COX5A, PPIAP21, LRRC10, TOP1, ZNF254, PIGR, TBC1D10B, ELP3, CLPX, AMER2, ZNF333, CEP68, ELP1, KRABD5, COX7A2, ROCK1

Transcription factor: ZFP64 (ZFP64 zinc finger protein)
